Organism: Homo sapiens
Source: Enrichr library Jensen TISSUES
Set type: genes or proteins expressed in a tissue or cell type
Resource: http://tissues.jensenlab.org/

Genes (16):
ECH1 CDC42EP5 PTPRR ANXA11 MMP11 AXL MGAT4A GSN CLIC1 ST6GAL1 ANXA7 COL8A1 OGN MGAT3 MGAT5 RPTN

Gene list: Hca-F_cell
